MG-63
Homo sapiens, Harmonizome dataset COSMIC Cell Line Gene CNV Profiles

Set type: cell line
Association: gene-cell line associations by copy number variation of gene across cell lines
Measurement: copy number variation by microarray

High copy number (162):
MARCHF1, ANP32CP, AARS2, TMEM151B, DRC5, TMEM63B, MRPL14, SLC35B2, SLC29A1, MIR4642, VEGFC, BLTP3A, CDC5L, NFKBIE, SPATS1, HSP90AB1, TAF11, CAPN11, SNRPC, GRXCR1, MIR4647, ANKS1A, TCP11, RREB1, LY86,
MIR4449, DANCR, SCUBE3, RASL11B, MIR586, SNORA26, SUPT3H, LINC01618, ERVMER34-1, SGCB, LNX1, LRRC66, FIP1L1, USP46, DCUN1D4, LNX1-AS1, LNX1-AS2, GLO1, TMEM14A, LOC730101, SAYSD1, DNAH8, SCFD2, MIR3125, MIR206,
LOC100506474, TRAM2-AS1, GLP1R, LOC100131047, SPATA18, KCNK5, PAQR8, MIR133B, TRAM2, PKHD1, TRIB2, SNAPC3, IL17A, IL17F, MIR4262, MCM3, LPIN1, TTC39B, EFHC1, NTSR2, RPL21P44, CHIC2, GSX2, PDGFRA, EMC2,
EBAG9, PKHD1L1, TMEM74, COL22A1, MIR30B, MIR30D, FAM135B, KHDRBS3, ZFAT-AS1, LOC286094, ST3GAL1, AARD, ZFAT, MED30, SLC30A8, HHLA1, EFR3A, OC90, EXT1, ADCY8, SAMD12, HAS2-AS1, HAS2, SNORA31, CCDC26,
IFNE, IFNA1, IFNA8, IFNA2, IFNA13, IFNA6, KLHL9, IFNA5, IFNA22P, IFNA14, IFNA7, IFNA10, IFNA17, IFNA16, IFNA4, IFNA21, LRATD2, IFNW1, IFNB1, ETFDH, LOC340017, PPID, C4orf46, GRIA2, HACD4,
FSTL5, GASK1B, RXFP1, NEIL3, FOCAD, GLRB, GPM6A, MLLT3, MIR4473, LINC03041, PSIP1, FREM1, LOC389705, CER1, BNC2, CCDC171, NFIB, LINC00583, ZDHHC21, PCAT1, LURAP1L, TYRP1, MPDZ, MIR1206, MIR1205,
MIR1207, MIR1208, LINC02912, CCAT1, NDRG1, POU5F1B, CCN4, MIR2053, CSMD3, KCNQ3, MIR1204, PVT1

Low copy number (12):
- MAGI2 (membrane associated guanylate kinase, WW and PDZ domain containing 2)
- RPL13AP17 (ribosomal protein L13a pseudogene 17)
- MIR548AU (microRNA 548au)
- MTRNR2L1 (MT-RNR2 like 1 (pseudogene))
- MIR4509-1 (microRNA 4509-1)
- MIR876 (microRNA 876)
- MIR873 (microRNA 873)
- ZNF737 (zinc finger protein 737)
- ZNF826P (zinc finger protein 826, pseudogene)
- LINGO2 (leucine rich repeat and Ig domain containing 2)
- IZUMO3 (IZUMO family member 3)
- ELAVL2 (ELAV like RNA binding protein 2)
